# Gynecomastia

Organism: Homo sapiens
Source: Human Phenotype Ontology gene annotations

Abnormal development of large mammary glands in males resulting in breast enlargement.

Genes with this phenotype in their diseases (99):
- AFF4 (ALF transcription elongation factor 4): Cognitive impairment-coarse facies-heart defects-obesity-pulmonary involvement-short stature-skeletal dysplasia syndrome (ORPHA:444077, occasional)
- AIP (AHR interacting HSP90 co-chaperone): Prolactinoma (ORPHA:2965, frequent)
- AKT2 (AKT serine/threonine kinase 2): hypoinsulinemic hypoglycemia and body hemihypertrophy (OMIM:240900, 1/2); Hypoinsulinemic hypoglycemia and body hemihypertrophy (ORPHA:293964, very frequent)
- ALMS1 (ALMS1 centrosome and basal body associated protein): Alstrom syndrome (OMIM:203800); Alström syndrome (ORPHA:64, occasional)
- ANOS1 (anosmin 1): hypogonadotropic hypogonadism 1 with or without anosmia (OMIM:308700); Kallmann syndrome (ORPHA:478, occasional)
- AR (androgen receptor): Partial androgen insensitivity syndrome (ORPHA:90797, frequent); androgen insensitivity syndrome (OMIM:300068); partial androgen insensitivity syndrome (OMIM:312300); 2 more
- BCL11A (BCL11 transcription factor A): 2p15p16.1 microdeletion syndrome (ORPHA:261349, occasional)
- BMP6 (bone morphogenetic protein 6): Symptomatic form of HFE-related hemochromatosis (ORPHA:465508, occasional)
- CCDC141 (coiled-coil domain containing 141): Kallmann syndrome (ORPHA:478, occasional)
- CDH23 (cadherin related 23): Prolactinoma (ORPHA:2965, frequent); TSH-secreting pituitary adenoma (ORPHA:91347, frequent)
- CHD7 (chromodomain helicase DNA binding protein 7): Normosmic congenital hypogonadotropic hypogonadism (ORPHA:432, frequent); Kallmann syndrome (ORPHA:478, occasional)
- COQ8A (coenzyme Q8A): Autosomal recessive ataxia due to ubiquinone deficiency (ORPHA:139485, very rare)
- CPE (carboxypeptidase E): BDV syndrome (OMIM:619326, 1/2)
- CUL4B (cullin 4B): intellectual developmental disorder, X-linked, syndromic, Cabezas type (OMIM:300354, 7/10)
- CYB5A (cytochrome b5 type A): 46,XY difference of sex development due to isolated 17,20-lyase deficiency (ORPHA:90796, occasional)
- CYP11A1 (cytochrome P450 family 11 subfamily A member 1): Inherited isolated adrenal insufficiency due to partial CYP11A1 deficiency (ORPHA:289548, very frequent); 46,XY difference of sex development-adrenal insufficiency due to CYP11A1 deficiency (ORPHA:168558, very frequent)
- CYP11B1 (cytochrome P450 family 11 subfamily B member 1): Congenital adrenal hyperplasia due to 11-beta-hydroxylase deficiency (ORPHA:90795, occasional)
- CYP17A1 (cytochrome P450 family 17 subfamily A member 1): 46,XY difference of sex development due to isolated 17,20-lyase deficiency (ORPHA:90796, occasional); Congenital adrenal hyperplasia due to 17-alpha-hydroxylase deficiency (ORPHA:90793, frequent); congenital adrenal hyperplasia due to 17-alpha-hydroxylase deficiency (OMIM:202110)
- CYP19A1 (cytochrome P450 family 19 subfamily A member 1): Aromatase excess syndrome (ORPHA:178345, very frequent)
- CYP21A2 (cytochrome P450 family 21 subfamily A member 2): classic congenital adrenal hyperplasia due to 21-hydroxylase deficiency (OMIM:201910)
- DCC (DCC netrin 1 receptor): Kallmann syndrome (ORPHA:478, occasional)
- DES (desmin): neurogenic scapuloperoneal syndrome Kaeser type (OMIM:181400, 3/9)
- DHX37 (DEAH-box helicase 37): 46,XY partial gonadal dysgenesis (ORPHA:251510, very frequent)
- DUSP6 (dual specificity phosphatase 6): Normosmic congenital hypogonadotropic hypogonadism (ORPHA:432, frequent); Kallmann syndrome (ORPHA:478, occasional)
- EMX2 (empty spiracles homeobox 2): Normosmic congenital hypogonadotropic hypogonadism (ORPHA:432, frequent); Kallmann syndrome (ORPHA:478, occasional)
- ERMARD (ER membrane associated RNA degradation): 6q terminal deletion syndrome (ORPHA:75857, occasional)
- FEZF1 (FEZ family zinc finger 1): Kallmann syndrome (ORPHA:478, occasional)
- FGF17 (fibroblast growth factor 17): Normosmic congenital hypogonadotropic hypogonadism (ORPHA:432, frequent); Kallmann syndrome (ORPHA:478, occasional)
- FGF8 (fibroblast growth factor 8): Normosmic congenital hypogonadotropic hypogonadism (ORPHA:432, frequent); Kallmann syndrome (ORPHA:478, occasional)
- FGFR1 (fibroblast growth factor receptor 1): Normosmic congenital hypogonadotropic hypogonadism (ORPHA:432, frequent); hypogonadotropic hypogonadism 2 with or without anosmia (OMIM:147950); Kallmann syndrome (ORPHA:478, occasional)
- FLRT3 (fibronectin leucine rich transmembrane protein 3): Kallmann syndrome (ORPHA:478, occasional)
- FMR1 (fragile X messenger ribonucleoprotein 1): Xq27.3q28 duplication syndrome (ORPHA:261483, frequent)
- GATA4 (GATA binding protein 4): 46,XY partial gonadal dysgenesis (ORPHA:251510, very frequent)
- GNRH1 (gonadotropin releasing hormone 1): Normosmic congenital hypogonadotropic hypogonadism (ORPHA:432, frequent)
- GNRHR (gonadotropin releasing hormone receptor): Normosmic congenital hypogonadotropic hypogonadism (ORPHA:432, frequent)
- HDAC8 (histone deacetylase 8): Wilson-Turner syndrome (ORPHA:3459, very frequent)
- HESX1 (HESX homeobox 1): Kallmann syndrome (ORPHA:478, occasional)
- HFE (homeostatic iron regulator): Symptomatic form of HFE-related hemochromatosis (ORPHA:465508, occasional)
- HPGD (15-hydroxyprostaglandin dehydrogenase): Pachydermoperiostosis (ORPHA:2796, occasional)
- HS6ST1 (heparan sulfate 6-O-sulfotransferase 1): Normosmic congenital hypogonadotropic hypogonadism (ORPHA:432, frequent); Kallmann syndrome (ORPHA:478, occasional)
- HSD17B3 (hydroxysteroid 17-beta dehydrogenase 3): 46,XY disorder of sex development due to 17-beta-hydroxysteroid dehydrogenase 3 deficiency (OMIM:264300); 46,XY difference of sex development due to 17-beta-hydroxysteroid dehydrogenase 3 deficiency (ORPHA:752, occasional)
- HSD3B2 (hydroxy-delta-5-steroid dehydrogenase, 3 beta- and steroid delta-isomerase 2): Congenital adrenal hyperplasia due to 3-beta-hydroxysteroid dehydrogenase deficiency (ORPHA:90791, frequent)
- IL17RD (interleukin 17 receptor D): Kallmann syndrome (ORPHA:478, occasional)
- ITGA3 (integrin subunit alpha 3): epidermolysis bullosa, junctional 7, with interstitial lung disease and nephrotic syndrome (OMIM:614748)
- KISS1 (KiSS-1 metastasis suppressor): Normosmic congenital hypogonadotropic hypogonadism (ORPHA:432, frequent)
- KISS1R (KISS1 receptor): Normosmic congenital hypogonadotropic hypogonadism (ORPHA:432, frequent); hypogonadotropic hypogonadism 8 with or without anosmia (OMIM:614837)
- LAS1L (LAS1 like ribosome biogenesis factor): Wilson-Turner syndrome (ORPHA:3459, very frequent); Wilson-Turner syndrome (OMIM:309585, 8/14)
- LEP (leptin): Obesity due to congenital leptin deficiency (ORPHA:66628, very frequent); obesity due to congenital leptin deficiency (OMIM:614962)
- LEPR (leptin receptor): Obesity due to leptin receptor gene deficiency (ORPHA:179494, very frequent)
- LHB (luteinizing hormone subunit beta): hypogonadotropic hypogonadism 23 with or without anosmia (OMIM:228300, 2/3)
- MAP3K1 (mitogen-activated protein kinase kinase kinase 1): 46,XY partial gonadal dysgenesis (ORPHA:251510, very frequent)
- MECP2 (methyl-CpG binding protein 2): X-linked intellectual disability-psychosis-macroorchidism syndrome (OMIM:300055, 1/5)
- MEN1 (menin 1): Prolactinoma (ORPHA:2965, frequent)
- NDNF (neuron derived neurotrophic factor): Kallmann syndrome (ORPHA:478, occasional)
- NHLH2 (nescient helix-loop-helix 2): Normosmic congenital hypogonadotropic hypogonadism (ORPHA:432, frequent)
- NR0B1 (nuclear receptor subfamily 0 group B member 1): 46,XY partial gonadal dysgenesis (ORPHA:251510, very frequent)
- NR5A1 (nuclear receptor subfamily 5 group A member 1): 46,XY partial gonadal dysgenesis (ORPHA:251510, very frequent)
- NSMF (NMDA receptor synaptonuclear signaling and neuronal migration factor): Normosmic congenital hypogonadotropic hypogonadism (ORPHA:432, frequent); hypogonadotropic hypogonadism 9 with or without anosmia (OMIM:614838)
- PDE11A (phosphodiesterase 11A): Carney complex (ORPHA:1359, occasional)
- PHF6 (PHD finger protein 6): Borjeson-Forssman-Lehmann syndrome (OMIM:301900); Borjeson-Forssman-Lehmann syndrome (ORPHA:127, very frequent)
- PIK3CA (phosphatidylinositol-4,5-bisphosphate 3-kinase catalytic subunit alpha): Cowden syndrome 5 (OMIM:615108)
- PLAAT3 (phospholipase A and acyltransferase 3): lipodystrophy, familial partial, type 9 (OMIM:620683, 3/3)
- PNPLA6 (patatin like domain 6, lysophospholipase): Cerebellar ataxia-hypogonadism syndrome (ORPHA:1173, very frequent)
- POLR3A (RNA polymerase III subunit A): Wiedemann-Rautenstrauch syndrome (OMIM:264090); Wiedemann-Rautenstrauch syndrome (ORPHA:3455, occasional)
- PRKAR1A (protein kinase cAMP-dependent type I regulatory subunit alpha): Carney complex (ORPHA:1359, occasional)
- PROK2 (prokineticin 2): Normosmic congenital hypogonadotropic hypogonadism (ORPHA:432, frequent); Kallmann syndrome (ORPHA:478, occasional)
- PROKR2 (prokineticin receptor 2): Normosmic congenital hypogonadotropic hypogonadism (ORPHA:432, frequent); Kallmann syndrome (ORPHA:478, occasional)
- PSMB8 (proteasome 20S subunit beta 8): proteasome-associated autoinflammatory syndrome 1 (OMIM:256040, 1/6)
- PTEN (phosphatase and tensin homolog): Cowden syndrome (ORPHA:201, occasional); Cowden syndrome 1 (OMIM:158350)
- RBM28 (RNA binding motif protein 28): ANE syndrome (ORPHA:157954, frequent); ANE syndrome (OMIM:612079, 4/5)
- REL (REL proto-oncogene, NF-kB subunit): 2p15p16.1 microdeletion syndrome (ORPHA:261349, occasional)
- RFC4 (replication factor C subunit 4): Morimoto-Ryu-Malicdan neuromuscular syndrome (OMIM:621010, 1/1)
- RNF216 (ring finger protein 216): Cerebellar ataxia-hypogonadism syndrome (ORPHA:1173, very frequent)
- RSPO1 (R-spondin 1): palmoplantar keratoderma-XX sex reversal-predisposition to squamous cell carcinoma syndrome (OMIM:610644)
- SCN4A (sodium voltage-gated channel alpha subunit 4): congenital myopathy 22A, classic (OMIM:620351, 2/2)
- SEMA3A (semaphorin 3A): Kallmann syndrome (ORPHA:478, occasional)
- SH3PXD2B (SH3 and PX domains 2B): Frank-Ter Haar syndrome (ORPHA:137834, occasional)
- SLC29A3 (solute carrier family 29 member 3): H syndrome (OMIM:602782, 1/2); H syndrome (ORPHA:168569, occasional)
- SLCO2A1 (solute carrier organic anion transporter family member 2A1): Pachydermoperiostosis (ORPHA:2796, occasional)
- SMC5 (structural maintenance of chromosomes 5): Atelis syndrome 2 (OMIM:620185, 1/4)
- SMCHD1 (structural maintenance of chromosomes flexible hinge domain containing 1): Hyposmia-nasal and ocular hypoplasia-hypogonadotropic hypogonadism syndrome (ORPHA:2250, frequent)
- SOX10 (SRY-box transcription factor 10): Kallmann syndrome (ORPHA:478, occasional)
- SOX9 (SRY-box transcription factor 9): 46,XY partial gonadal dysgenesis (ORPHA:251510, very frequent)
- SPRY4 (sprouty RTK signaling antagonist 4): Normosmic congenital hypogonadotropic hypogonadism (ORPHA:432, frequent); Kallmann syndrome (ORPHA:478, occasional)
- SPTBN1 (spectrin beta, non-erythrocytic 1): developmental delay, impaired speech, and behavioral abnormalities (OMIM:619475, 1/29)
- SRY (sex determining region Y): 46,XY partial gonadal dysgenesis (ORPHA:251510, very frequent); 46,XX sex reversal 1 (OMIM:400045); 45,X/46,XY mixed gonadal dysgenesis (ORPHA:1772, occasional)
- STK11 (serine/threonine kinase 11): Peutz-Jeghers syndrome (OMIM:175200)
- TAC3 (tachykinin precursor 3): Normosmic congenital hypogonadotropic hypogonadism (ORPHA:432, frequent)
- TACR3 (tachykinin receptor 3): Normosmic congenital hypogonadotropic hypogonadism (ORPHA:432, frequent); Kallmann syndrome (ORPHA:478, occasional)
- TCF20 (transcription factor 20): developmental delay with variable intellectual impairment and behavioral abnormalities (OMIM:618430, 1/2)
- TMEM53 (transmembrane protein 53): craniotubular dysplasia, Ikegawa type (OMIM:619727, 1/5)
- TTI1 (TELO2 interacting protein 1): neurodevelopmental disorder with microcephaly and movement abnormalities (OMIM:620445, 2/6)
- VAMP7 (vesicle associated membrane protein 7): 46,XY partial gonadal dysgenesis (ORPHA:251510, very frequent)
- WDR11 (WD repeat domain 11): Normosmic congenital hypogonadotropic hypogonadism (ORPHA:432, frequent); Kallmann syndrome (ORPHA:478, occasional)
- WT1 (WT1 transcription factor): 46,XY partial gonadal dysgenesis (ORPHA:251510, very frequent)
- WWOX (WW domain containing oxidoreductase): 46,XY partial gonadal dysgenesis (ORPHA:251510, very frequent)
- XPO1 (exportin 1): 2p15p16.1 microdeletion syndrome (ORPHA:261349, occasional)
- ZBTB20 (zinc finger and BTB domain containing 20): Primrose syndrome (OMIM:259050); Intellectual disability-cataracts-calcified pinnae-myopathy syndrome (ORPHA:3042, frequent)
- ZFPM2 (zinc finger protein, FOG family member 2): 46,XY partial gonadal dysgenesis (ORPHA:251510, very frequent)

Genes in whose patients this phenotype was looked for and not seen (26):
- SEMA3A : hypogonadotropic hypogonadism 7 with or without anosmia (OMIM:146110, 0/1)
- ANOS1 : hypogonadotropic hypogonadism 7 with or without anosmia (OMIM:146110, 0/1)
- KISS1R : hypogonadotropic hypogonadism 7 with or without anosmia (OMIM:146110, 0/1)
- FGFR1 : hypogonadotropic hypogonadism 7 with or without anosmia (OMIM:146110, 0/1)
- SRA1 (steroid receptor RNA activator 1): hypogonadotropic hypogonadism 7 with or without anosmia (OMIM:146110, 0/1)
- KISS1 : hypogonadotropic hypogonadism 7 with or without anosmia (OMIM:146110, 0/1)
- SPRY4 : hypogonadotropic hypogonadism 7 with or without anosmia (OMIM:146110, 0/1)
- SEMA3E (semaphorin 3E): hypogonadotropic hypogonadism 7 with or without anosmia (OMIM:146110, 0/1)
- PROK2 : hypogonadotropic hypogonadism 7 with or without anosmia (OMIM:146110, 0/1)
- DUSP6 : hypogonadotropic hypogonadism 7 with or without anosmia (OMIM:146110, 0/1)
- AXL (AXL receptor tyrosine kinase): hypogonadotropic hypogonadism 7 with or without anosmia (OMIM:146110, 0/1)
- CHD7 : hypogonadotropic hypogonadism 7 with or without anosmia (OMIM:146110, 0/1)
- SOX10 : hypogonadotropic hypogonadism 7 with or without anosmia (OMIM:146110, 0/1)
- TACR3 : hypogonadotropic hypogonadism 7 with or without anosmia (OMIM:146110, 0/1)
- NSMF : hypogonadotropic hypogonadism 7 with or without anosmia (OMIM:146110, 0/1)
- TAC3 : hypogonadotropic hypogonadism 7 with or without anosmia (OMIM:146110, 0/1)
- HS6ST1 : hypogonadotropic hypogonadism 7 with or without anosmia (OMIM:146110, 0/1)
- GNRHR : hypogonadotropic hypogonadism 7 with or without anosmia (OMIM:146110, 0/1)
- FLRT3 : hypogonadotropic hypogonadism 7 with or without anosmia (OMIM:146110, 0/1)
- CCDC141 : hypogonadotropic hypogonadism 7 with or without anosmia (OMIM:146110, 0/1)
- FEZF1 : hypogonadotropic hypogonadism 7 with or without anosmia (OMIM:146110, 0/1)
- WDR11 : hypogonadotropic hypogonadism 7 with or without anosmia (OMIM:146110, 0/1)
- FGF17 : hypogonadotropic hypogonadism 7 with or without anosmia (OMIM:146110, 0/1)
- FGF8 : hypogonadotropic hypogonadism 7 with or without anosmia (OMIM:146110, 0/1)
- PROKR2 : hypogonadotropic hypogonadism 7 with or without anosmia (OMIM:146110, 0/1)
- GNRH1 : hypogonadotropic hypogonadism 7 with or without anosmia (OMIM:146110, 0/1)

Identifier: HP:0000771
Synonyms: Enlarged male breast; Gynaecomastia
Parent terms: is a Abnormal breast morphology
